Organism: Candidozyma auris
Source: Gene Ontology annotations
Aspect: molecular function
Evidence codes: IEA electronic annotation

Genes annotated directly (1):
- B9J08_005158: enables, IEA

GO term: pseudouridylate synthase activity
Catalysis of the reaction: D-ribose 5-phosphate + uracil = H2O + pseudouridine 5'-phosphate.
Identifier: GO:0004730
Synonyms: pseudouridine monophosphate synthase activity; pseudouridine-5'-phosphate glycosidase activity
Parent terms: is a hydro-lyase activity
